# 15284076-TableE1

Organism: Homo sapiens
Source: Harmonizome dataset GeneSigDB Published Gene Signatures
Set type: PubMedID
Association: gene-PubMedID associations by PubMedID of publication reporting gene signature
Measurement: association by data aggregation

Genes (137):
- AARS1 (alanyl-tRNA synthetase 1)
- ACP2 (acid phosphatase 2, lysosomal)
- ACVRL1 (activin A receptor like type 1)
- ACY1 (aminoacylase 1)
- AGTR1 (angiotensin II receptor type 1)
- ALCAM (activated leukocyte cell adhesion molecule)
- ALDH4A1 (aldehyde dehydrogenase 4 family member A1)
- ALDH5A1 (aldehyde dehydrogenase 5 family member A1)
- ANP32A (acidic nuclear phosphoprotein 32 family member A)
- AOX1 (aldehyde oxidase 1)
- ARPC1B (actin related protein 2/3 complex subunit 1B)
- ARPC2 (actin related protein 2/3 complex subunit 2)
- ARSD (arylsulfatase D)
- ATP5F1A (ATP synthase F1 subunit alpha)
- ATP5F1D (ATP synthase F1 subunit delta)
- ATP5PF (ATP synthase peripheral stalk subunit F6)
- BAD (BCL2 associated agonist of cell death)
- BECN1 (beclin 1)
- BRPF1 (bromodomain and PHD finger containing 1)
- CANX (calnexin)
- CDK4 (cyclin dependent kinase 4)
- CLTC (clathrin heavy chain)
- COPS5 (COP9 signalosome subunit 5)
- COX5A (cytochrome c oxidase subunit 5A)
- COX6C (cytochrome c oxidase subunit 6C)
- COX8A (cytochrome c oxidase subunit 8A)
- COXFA4 (cytochrome c oxidase associated subunit FA4)
- DBI (diazepam binding inhibitor, acyl-CoA binding protein)
- DHODH (dihydroorotate dehydrogenase (quinone))
- DLD (dihydrolipoamide dehydrogenase)
- DSTN (destrin, actin depolymerizing factor)
- EBNA1BP2 (EBNA1 binding protein 2)
- EFNB1 (ephrin B1)
- EIF2S2 (eukaryotic translation initiation factor 2 subunit beta)
- ETFA (electron transfer flavoprotein subunit alpha)
- EXOSC9 (exosome component 9)
- FH (fumarate hydratase)
- FHL1 (four and a half LIM domains 1)
- FKBP1A (FKBP prolyl isomerase 1A)
- FKBP2 (FKBP prolyl isomerase 2)
- GARS1 (glycyl-tRNA synthetase 1)
- GCDH (glutaryl-CoA dehydrogenase)
- GOT2 (glutamic-oxaloacetic transaminase 2)
- GYPC (glycophorin C (Gerbich blood group))
- GYS1 (glycogen synthase 1)
- H2AZ1 (H2A.Z variant histone 1)
- HCAR3 (hydroxycarboxylic acid receptor 3)
- HK1 (hexokinase 1)
- HLA-DMA (major histocompatibility complex, class II, DM alpha)
- HNRNPH1 (heterogeneous nuclear ribonucleoprotein H1)
- IFNGR1 (interferon gamma receptor 1)
- IL2RG (interleukin 2 receptor subunit gamma)
- IMPDH2 (inosine monophosphate dehydrogenase 2)
- IP6K1 (inositol hexakisphosphate kinase 1)
- IQGAP1 (IQ motif containing GTPase activating protein 1)
- IRAK1 (interleukin 1 receptor associated kinase 1)
- ITPK1 (inositol-tetrakisphosphate 1-kinase)
- KHDRBS1 (KH RNA binding domain containing, signal transduction associated 1)
- LAMA2 (laminin subunit alpha 2)
- LBR (lamin B receptor)
- LDHB (lactate dehydrogenase B)
- LGALS2 (galectin 2)
- LGALS9 (galectin 9)
- LRPPRC (leucine rich pentatricopeptide repeat containing)
- MAP3K3 (mitogen-activated protein kinase kinase kinase 3)
- MAP4 (microtubule associated protein 4)
- MARK3 (microtubule affinity regulating kinase 3)
- MDH1 (malate dehydrogenase 1)
- MYLK (myosin light chain kinase)
- MYO1C (myosin IC)
- NAB1 (NGFI-A binding protein 1)
- NCKAP1L (NCK associated protein 1 like)
- NDUFV2 (NADH:ubiquinone oxidoreductase core subunit V2)
- NEDD8 (NEDD8 ubiquitin like modifier)
- NFIB (nuclear factor I B)
- NUCB1 (nucleobindin 1)
- NUP88 (nucleoporin 88)
- P2RY1 (purinergic receptor P2Y1)
- PDAP1 (PDGFA associated protein 1)
- PDHA1 (pyruvate dehydrogenase E1 subunit alpha 1)
- PEPD (peptidase D)
- PGC (progastricsin)
- PLCB2 (phospholipase C beta 2)
- PMP22 (peripheral myelin protein 22)
- POLB (DNA polymerase beta)
- POLD2 (DNA polymerase delta 2, accessory subunit)
- PON2 (paraoxonase 2)
- PRDX3 (peroxiredoxin 3)
- PSMA1 (proteasome 20S subunit alpha 1)
- PSMB7 (proteasome 20S subunit beta 7)
- PSMC1 (proteasome 26S subunit, ATPase 1)
- PSMC3 (proteasome 26S subunit, ATPase 3)
- PSMD1 (proteasome 26S subunit, non-ATPase 1)
- PSMD4 (proteasome 26S subunit ubiquitin receptor, non-ATPase 4)
- PTDSS1 (phosphatidylserine synthase 1)
- PTPRJ (protein tyrosine phosphatase receptor type J)
- PWP1 (PWP1 homolog, endonuclein)
- PWP2 (PWP2 small subunit processome component)
- QSOX1 (quiescin sulfhydryl oxidase 1)
- RAB3GAP1 (RAB3 GTPase activating protein catalytic subunit 1)
- RAB8A (RAB8A, member RAS oncogene family)
- RABGGTB (Rab geranylgeranyltransferase subunit beta)
- RAC1 (Rac family small GTPase 1)
- RB1 (RB transcriptional corepressor 1)
- REEP5 (receptor accessory protein 5)
- RO60 (Ro60, Y RNA binding protein)
- RPS24 (ribosomal protein S24)
- SARS1 (seryl-tRNA synthetase 1)
- SDHC (succinate dehydrogenase complex subunit C)
- SEPHS2 (selenophosphate synthetase 2)
- SET (SET nuclear proto-oncogene)
- SF3B3 (splicing factor 3b subunit 3)
- SLC25A10 (solute carrier family 25 member 10)
- SLC25A6 (solute carrier family 25 member 6)
- SLCO2A1 (solute carrier organic anion transporter family member 2A1)
- SMARCD2 (SWI/SNF related BAF chromatin remodeling complex subunit D2)
- SMS (spermine synthase)
- SNORD58C (small nucleolar RNA, C/D box 58C)
- SNRPB2 (small nuclear ribonucleoprotein polypeptide B2)
- SPARC (secreted protein acidic and cysteine rich)
- SPARCL1 (SPARC like 1)
- SRP9 (signal recognition particle 9)
- SSBP1 (single stranded DNA binding protein 1)
- SSRP1 (structure specific recognition protein 1)
- STAB1 (stabilin 1)
- SUMO1 (small ubiquitin like modifier 1)
- TCF4 (transcription factor 4)
- TCOF1 (treacle ribosome biogenesis factor 1)
- THRA (thyroid hormone receptor alpha)
- TM9SF4 (transmembrane 9 superfamily member 4)
- TMEM97 (transmembrane protein 97)
- TOMM20 (translocase of outer mitochondrial membrane 20)
- TUSC3 (tumor suppressor candidate 3)
- UMPS (uridine monophosphate synthetase)
- USP13 (ubiquitin specific peptidase 13)
- VBP1 (VHL binding protein 1)
- VDR (vitamin D receptor)

Study: PMID:15284076
Link: http://genesigdb.org/genesigdb/signaturedetail.jsp?signatureId=15284076-TableE1
